# arrhythmia

Organism: Homo sapiens
Source: Harmonizome dataset HPO Gene-Disease Associations
Set type: phenotype
Association: gene-phenotype associations by mapping disease genes to disease phenotypes
Measurement: association by data aggregation

Any cardiac rhythm other than the normal sinus rhythm. Such a rhythm may be either of sinus or ectopic origin and either regular or irregular. An arrhythmia may be due to a disturbance in impulse formation or conduction or both. (Human Phenotype Ontology, HP_0011675)

Genes (257):
A2ML1, ABCA12, ABCC6, ABCC9, ACADVL, ACTC1, AGXT, AKT1, ANK2, BANF1, BAZ1B, BMP2, BRAF, BRAT1, CACNA1C, CACNA1D, CACNB2, CALM1, CASQ2, CASR, CAV3, CAVIN1, CDKL5, CLCF1, CLIC2,
CLIP2, CNBP, COL4A1, COX7B, CPOX, CPT1A, CPT2, CREBBP, CRLF1, CSRP3, CTLA4, CTNNA3, CTSH, DCAF17, DES, DMD, DMPK, DNAJC19, DPP6, DSC2, DSG2, DSP, DST, DTNA, EFEMP2,
ELN, ELP1, EMD, ERCC6, ERCC8, EYA4, FBLN5, FBP1, FBXL4, FGFR3, FHL1, FMO3, FOXC2, FOXG1, GAA, GATA1, GATAD1, GBA1, GCM2, GJA1, GJA5, GLA, GLUL, GNA11, GNAI2,
GNAQ, GPC3, GPC4, GPD1L, GPX4, GTF2I, GTF2IRD1, GYG1, HBB, HCCS, HCN4, HCRT, HDAC4, HFE, HLA-B, HLA-DPB1, HLA-DQB1, HLA-DRB1, HMBS, HRAS, HSPG2, ISCU, JPH2, JUP, KAT6B,
KCNA5, KCNE1, KCNE2, KCNE3, KCNH2, KCNJ2, KCNJ5, KCNQ1, KIF1B, KIT, KRAS, LAMP2, LDB3, LIMK1, LMNA, MAMLD1, MECP2, MEFV, MGME1, MOG, MT-ATP8, MT-CO1, MT-CO2, MT-CO3, MT-ND1,
MT-ND4, MT-ND5, MT-ND6, MT-TE, MT-TF, MT-TH, MT-TK, MT-TL1, MT-TQ, MT-TS1, MT-TS2, MT-TW, MTFMT, MTM1, MTO1, MYH7, MYL2, MYLK2, MYOZ2, NAA10, NEXN, NKX2-5, NPPA, NRAS, NTNG1,
NUP155, P2RY11, PAX8, PCCA, PCCB, PEX1, PEX10, PEX11B, PEX12, PEX13, PEX14, PEX16, PEX19, PEX2, PEX26, PEX3, PEX5, PEX6, PEX7, PGM1, PHYH, PIK3CA, PKP2, PLN, POLG2,
POMT2, PPOX, PRDM16, PRKAG2, PRKAR1A, PRPS1, PRTN3, PSMB8, PTEN, PTPN11, PTPN22, RAF1, RBM20, RET, RFC2, RIT1, RMRP, RPL11, RPL15, RPL26, RPL35A, RPL5, RPS10, RPS17, RPS19,
RPS24, RPS26, RPS29, RPS7, RRM2B, RYR1, RYR2, SALL4, SCARB2, SCN1B, SCN3B, SCN4A, SCN4B, SCN5A, SCN9A, SCNN1B, SCNN1G, SDHB, SDHC, SDHD, SLC19A2, SLC25A20, SLC2A10, SMAD3, SNTA1,
SOS1, SOX10, SYNE2, TAFAZZIN, TBL2, TBX3, TBX5, TGFB3, TGFBR1, TGFBR2, TLL1, TMEM43, TMEM70, TNFSF4, TNNI3, TNNT2, TNXB, TPM1, TRDN, TRPM4, TSC1, TSC2, TSHR, TSPYL1, TTN,
TTPA, TWNK, UROD, VHL, WAS, WIPF1, ZNF365

Link: http://compbio.charite.de/hpoweb/showterm?id=HP:0011675
